microRNA set: 5'-deoxyribose-5-phosphate lyase activity (GO:0051575)
Species: Homo sapiens
Database: miEAA, GO Annotations indirect mature

microRNAs (363):
hsa-miR-7977, hsa-miR-185-5p, hsa-miR-548ab, hsa-miR-6749-3p, hsa-miR-5088-5p, hsa-miR-548ad-5p, hsa-miR-4322, hsa-miR-31-5p, hsa-miR-548ak, hsa-miR-4421, hsa-miR-423-3p, hsa-miR-7153-3p, hsa-miR-6847-5p, hsa-miR-6741-3p, hsa-miR-545-5p, hsa-miR-6506-5p, hsa-miR-1915-3p, hsa-miR-92a-3p, hsa-miR-3978, hsa-miR-8055, hsa-miR-548y, hsa-miR-196a-3p, hsa-miR-331-3p, hsa-miR-5089-5p, hsa-miR-6720-5p,
hsa-miR-4654, hsa-miR-194-5p, hsa-miR-8054, hsa-miR-365b-5p, hsa-miR-6878-5p, hsa-miR-508-3p, hsa-miR-5591-3p, hsa-miR-6884-3p, hsa-miR-27a-5p, hsa-miR-3936, hsa-miR-19b-1-5p, hsa-miR-6875-3p, hsa-miR-6840-3p, hsa-miR-6764-3p, hsa-miR-548i, hsa-miR-219a-5p, hsa-miR-6833-5p, hsa-miR-125b-5p, hsa-miR-4448, hsa-miR-4794, hsa-miR-4728-5p, hsa-miR-129-5p, hsa-miR-548as-5p, hsa-miR-3688-3p, hsa-miR-520h,
hsa-miR-125a-3p, hsa-let-7i-5p, hsa-miR-106a-5p, hsa-miR-6831-5p, hsa-miR-4721, hsa-miR-4692, hsa-miR-509-5p, hsa-miR-10a-3p, hsa-miR-3934-3p, hsa-miR-596, hsa-miR-361-5p, hsa-miR-548k, hsa-miR-4261, hsa-miR-548o-5p, hsa-miR-3192-5p, hsa-miR-766-3p, hsa-miR-4528, hsa-miR-5003-3p, hsa-miR-8052, hsa-miR-33b-5p, hsa-miR-1294, hsa-miR-20a-5p, hsa-miR-324-3p, hsa-miR-26a-5p, hsa-miR-30b-3p,
hsa-miR-6502-3p, hsa-miR-764, hsa-miR-548ay-5p, hsa-miR-3170, hsa-miR-4268, hsa-miR-3615, hsa-miR-3672, hsa-miR-877-3p, hsa-miR-3130-5p, hsa-miR-3192-3p, hsa-miR-490-3p, hsa-miR-4796-3p, hsa-miR-181c-5p, hsa-miR-4638-5p, hsa-miR-4672, hsa-let-7e-5p, hsa-miR-548l, hsa-miR-19a-5p, hsa-miR-4262, hsa-miR-1324, hsa-miR-221-3p, hsa-miR-3920, hsa-miR-107, hsa-miR-20b-5p, hsa-miR-363-3p,
hsa-miR-490-5p, hsa-miR-548am-5p, hsa-miR-648, hsa-miR-17-3p, hsa-miR-619-5p, hsa-miR-6849-3p, hsa-let-7d-5p, hsa-miR-520g-3p, hsa-miR-7703, hsa-miR-4482-5p, hsa-miR-4450, hsa-miR-493-5p, hsa-miR-4257, hsa-miR-192-5p, hsa-miR-7106-5p, hsa-miR-5683, hsa-miR-4659a-3p, hsa-miR-1296-5p, hsa-miR-3662, hsa-miR-4451, hsa-miR-204-5p, hsa-miR-6779-5p, hsa-miR-3179, hsa-miR-651-3p, hsa-miR-365a-5p,
hsa-miR-1233-5p, hsa-miR-548ap-5p, hsa-miR-664a-5p, hsa-miR-4252, hsa-miR-548ar-5p, hsa-miR-1252-3p, hsa-miR-6869-5p, hsa-miR-505-3p, hsa-miR-3156-3p, hsa-miR-1244, hsa-miR-548am-3p, hsa-miR-4646-5p, hsa-miR-4301, hsa-miR-4762-3p, hsa-miR-559, hsa-miR-1297, hsa-miR-6778-5p, hsa-miR-1245b-3p, hsa-miR-4458, hsa-miR-922, hsa-miR-17-5p, hsa-miR-6782-5p, hsa-let-7c-3p, hsa-miR-5699-3p, hsa-miR-548aq-5p,
hsa-miR-6513-3p, hsa-miR-3670, hsa-miR-591, hsa-miR-6772-3p, hsa-miR-500a-3p, hsa-miR-548o-3p, hsa-miR-193b-5p, hsa-miR-4514, hsa-miR-4661-5p, hsa-miR-629-3p, hsa-miR-30d-3p, hsa-miR-6760-5p, hsa-miR-4727-3p, hsa-miR-548a-5p, hsa-miR-526b-5p, hsa-miR-6727-3p, hsa-miR-760, hsa-miR-548av-5p, hsa-miR-6764-5p, hsa-miR-93-5p, hsa-miR-3143, hsa-miR-758-5p, hsa-miR-761, hsa-miR-5681b, hsa-miR-3120-5p,
hsa-miR-92a-2-5p, hsa-miR-6883-5p, hsa-miR-2909, hsa-miR-6511b-5p, hsa-miR-29b-1-5p, hsa-miR-3689a-3p, hsa-miR-4651, hsa-miR-485-5p, hsa-miR-4500, hsa-let-7g-5p, hsa-miR-4726-3p, hsa-miR-4314, hsa-miR-1200, hsa-miR-6785-5p, hsa-miR-3934-5p, hsa-miR-4742-5p, hsa-miR-330-5p, hsa-miR-519d-3p, hsa-miR-4650-3p, hsa-let-7a-2-3p, hsa-miR-495-3p, hsa-miR-4775, hsa-miR-4446-3p, hsa-miR-1231, hsa-miR-222-5p,
hsa-miR-4688, hsa-miR-4296, hsa-miR-4782-3p, hsa-miR-379-5p, hsa-miR-4804-3p, hsa-miR-615-3p, hsa-miR-4720-3p, hsa-miR-4634, hsa-miR-1295b-5p, hsa-miR-92b-3p, hsa-miR-532-3p, hsa-miR-3199, hsa-miR-4324, hsa-miR-545-3p, hsa-miR-4445-5p, hsa-miR-6890-5p, hsa-miR-6855-5p, hsa-miR-518c-5p, hsa-miR-98-5p, hsa-miR-34c-5p, hsa-miR-548h-5p, hsa-miR-506-5p, hsa-let-7f-5p, hsa-miR-2115-3p, hsa-miR-4738-3p,
hsa-miR-29a-5p, hsa-miR-154-5p, hsa-miR-3158-3p, hsa-miR-4279, hsa-miR-16-1-3p, hsa-miR-145-5p, hsa-miR-181b-5p, hsa-miR-6743-5p, hsa-miR-1304-5p, hsa-miR-6780a-5p, hsa-miR-423-5p, hsa-miR-6857-5p, hsa-miR-623, hsa-miR-3154, hsa-miR-3184-5p, hsa-miR-134-3p, hsa-miR-142-3p, hsa-miR-128-3p, hsa-miR-484, hsa-miR-3529-3p, hsa-miR-196a-5p, hsa-miR-23b-3p, hsa-miR-6832-5p, hsa-miR-548bb-5p, hsa-miR-4659b-3p,
hsa-miR-33b-3p, hsa-miR-6811-5p, hsa-miR-548j-5p, hsa-miR-449c-5p, hsa-miR-543, hsa-miR-4265, hsa-miR-106b-5p, hsa-miR-576-3p, hsa-miR-449b-5p, hsa-miR-3529-5p, hsa-miR-1976, hsa-miR-4491, hsa-miR-548d-5p, hsa-miR-335-3p, hsa-miR-370-3p, hsa-miR-6716-5p, hsa-miR-6824-3p, hsa-miR-4710, hsa-miR-500b-3p, hsa-miR-30e-3p, hsa-miR-1273h-5p, hsa-miR-3120-3p, hsa-miR-4793-3p, hsa-miR-6864-3p, hsa-miR-885-3p,
hsa-miR-509-3-5p, hsa-miR-30a-3p, hsa-miR-892c-5p, hsa-miR-30c-5p, hsa-miR-4722-3p, hsa-miR-24-3p, hsa-miR-214-3p, hsa-miR-6766-3p, hsa-miR-3689c, hsa-miR-33a-5p, hsa-miR-19b-2-5p, hsa-miR-34a-5p, hsa-miR-26b-5p, hsa-miR-149-3p, hsa-miR-1912-3p, hsa-miR-1307-3p, hsa-miR-6773-3p, hsa-miR-941, hsa-miR-608, hsa-miR-548ah-3p, hsa-miR-25-3p, hsa-miR-181a-5p, hsa-miR-196b-5p, hsa-miR-7-5p, hsa-miR-193b-3p,
hsa-miR-29b-3p, hsa-let-7c-5p, hsa-miR-548w, hsa-miR-4269, hsa-let-7g-3p, hsa-miR-548b-5p, hsa-miR-3689b-3p, hsa-miR-6715b-5p, hsa-miR-548ar-3p, hsa-miR-4769-5p, hsa-miR-633, hsa-miR-3927-3p, hsa-miR-4519, hsa-miR-145-3p, hsa-miR-367-3p, hsa-miR-8062, hsa-miR-204-3p, hsa-miR-150-5p, hsa-miR-218-2-3p, hsa-miR-7855-5p, hsa-miR-3190-3p, hsa-miR-544b, hsa-miR-100-5p, hsa-miR-4418, hsa-miR-6512-3p,
hsa-miR-181d-5p, hsa-miR-1296-3p, hsa-miR-548ae-5p, hsa-miR-194-3p, hsa-miR-15a-5p, hsa-miR-299-5p, hsa-miR-6748-3p, hsa-let-7a-5p, hsa-miR-1914-5p, hsa-miR-124-3p, hsa-miR-3157-5p, hsa-miR-6768-5p, hsa-miR-491-5p, hsa-miR-6799-5p, hsa-miR-326, hsa-miR-548c-5p, hsa-miR-6830-3p, hsa-miR-4657, hsa-miR-202-3p, hsa-let-7b-5p, hsa-miR-2682-5p, hsa-miR-584-5p, hsa-miR-627-3p, hsa-miR-548au-5p, hsa-miR-32-5p,
hsa-miR-3191-5p, hsa-miR-4291, hsa-miR-3619-5p, hsa-miR-449a, hsa-miR-215-3p, hsa-miR-486-3p, hsa-miR-34b-5p, hsa-miR-6747-3p, hsa-miR-671-5p, hsa-miR-508-5p, hsa-miR-3927-5p, hsa-miR-16-5p, hsa-miR-2052
